microRNA set: ELF4
Species: Homo sapiens
Database: miEAA, NPInter mature

microRNAs (4):
hsa-miR-25-3p, hsa-miR-505-3p, hsa-miR-615-3p, hsa-miR-877-3p
